Anemia, Megaloblastic
Homo sapiens, Enrichr library DisGeNET

Set type: genes associated with a disease
Resource: https://www.disgenet.org

Genes (23):
AMN, CBLIF, CUBN, DHFR, FTCD, HPRT1, LMBRD1, MAOB, MMACHC, MMADHC, MTHFD1, MTHFD1L, MTHFR, MTR, MTRR, PHGDH, PNLIP, SFXN4, SLC19A2, SLC46A1, TCN1, TCN2, WFS1
